Disease: hereditary angioedema 6
Species: Homo sapiens
Database: Rat Genome Database disease ontology annotations
Description: A hereditary angioedema that is characterized by  onset of episodic subcutaneous and submucosal swelling in adulthood and that has material basis in heterozygous mutation in the KNG1 gene on chromosome 3q27.3.
Identifier: DOID:0061392
Synonyms: HAE6
Parent terms: is a hereditary angioedema
Evidence codes: IAGP association of genotype and phenotype

Genes annotated directly (1):
- KNG1 (kininogen 1): IAGP from ClinVar; IAGP from OMIM
